# postsynaptic density

Organism: Canis lupus familiaris
Source: Gene Ontology annotations
Aspect: cellular component
Evidence codes: IBA biological aspect of ancestor; IEA electronic annotation; ISS sequence or structural similarity

An electron dense network of proteins within and adjacent to the postsynaptic membrane of an asymmetric, neuron-neuron synapse. Its major components include neurotransmitter receptors and the proteins that spatially and functionally organize them such as anchoring and scaffolding molecules, signaling enzymes and cytoskeletal components.

Genes annotated directly (6):
- ADGRA1 (adhesion G protein-coupled receptor A1): is active in, IBA; IEA | located in, IEA
- GRIN2B (glutamate ionotropic receptor NMDA type subunit 2B): located in, ISS
- DLG1 (discs large MAGUK scaffold protein 1): located in, ISS; IEA
- DISC1 (DISC1 scaffold protein): is active in, IBA; IEA
- PRICKLE1 (prickle planar cell polarity protein 1): is active in, IBA; IEA
- PTEN (phosphatase and tensin homolog): located in, ISS; IEA

Genes annotated directly: located in, IEA (87):
- A0A8I3MU88
- ABHD17B (abhydrolase domain containing 17B, depalmitoylase)
- ABHD17C (abhydrolase domain containing 17C, depalmitoylase)
- ABLIM1 (actin binding LIM protein 1)
- ADAM10 (ADAM metallopeptidase domain 10)
- ADCY8 (adenylate cyclase 8)
- ADD1 (adducin 1)
- ADD3 (adducin 3)
- ALS2 (alsin Rho guanine nucleotide exchange factor ALS2)
- ARHGEF2 (Rho/Rac guanine nucleotide exchange factor 2)
- ARHGEF9 (Cdc42 guanine nucleotide exchange factor 9)
- ATP7A (ATPase copper transporting alpha)
- BMPR2 (bone morphogenetic protein receptor type 2)
- BNIP3 (BCL2 interacting protein 3)
- BSN (bassoon presynaptic cytomatrix protein)
- CAP2 (cyclase associated actin cytoskeleton regulatory protein 2)
- CDH2 (cadherin 2)
- CLSTN2 (calsyntenin 2)
- CNKSR2 (connector enhancer of kinase suppressor of Ras 2)
- CTNNA2 (catenin alpha 2)
- CTNND2 (catenin delta 2)
- DBNL (drebrin like)
- DGCR8 (DGCR8 microprocessor complex subunit)
- DLG4 (discs large MAGUK scaffold protein 4)
- DLG5 (discs large MAGUK scaffold protein 5)
- DMTN (dematin actin binding protein)
- DNAJC6 (DnaJ heat shock protein family (Hsp40) member C6)
- DROSHA (drosha ribonuclease III)
- DTNBP1 (dystrobrevin binding protein 1)
- EPS8 (EGFR pathway substrate 8, signaling adaptor)
- ERBIN (erbb2 interacting protein)
- FBXO45 (F-box protein 45)
- GAP43 (growth associated protein 43)
- GNG3 (G protein subunit gamma 3)
- GOPC (golgi associated PDZ and coiled-coil motif containing)
- GPER1 (G protein-coupled estrogen receptor 1)
- GPHN (gephyrin)
- GRIK2 (glutamate ionotropic receptor kainate type subunit 2)
- GRIN2A (glutamate ionotropic receptor NMDA type subunit 2A)
- GRIN3A (glutamate ionotropic receptor NMDA type subunit 3A)
- GRM1 (glutamate metabotropic receptor 1)
- GSK3B (glycogen synthase kinase 3 beta)
- HOMER2 (homer scaffold protein 2)
- IGSF9B (immunoglobulin superfamily member 9B)
- IQSEC3 (IQ motif and Sec7 domain ArfGEF 3)
- KLHL17 (kelch like family member 17)
- LRRC1 (leucine rich repeat containing 1)
- MAP1B (microtubule associated protein 1B)
- MAP2 (microtubule associated protein 2)
- MAPK8IP2 (mitogen-activated protein kinase 8 interacting protein 2)
- MPDZ (multiple PDZ domain crumbs cell polarity complex component)
- NCS1 (neuronal calcium sensor 1)
- NETO1 (neuropilin and tolloid like 1)
- NETO2 (neuropilin and tolloid like 2)
- NGFR (nerve growth factor receptor)
- NPTN (neuroplastin)
- NTRK2 (neurotrophic receptor tyrosine kinase 2)
- PALM (paralemmin)
- PDPK1 (3-phosphoinositide dependent protein kinase 1)
- PKP4 (plakophilin 4)
- PPP1CA (protein phosphatase 1 catalytic subunit alpha)
- PPP1R9A (protein phosphatase 1 regulatory subunit 9A)
- PRKCG (protein kinase C gamma)
- PRKN (parkin RBR E3 ubiquitin protein ligase)
- PSD (pleckstrin and Sec7 domain containing)
- PTPRS (protein tyrosine phosphatase receptor type S)
- QTRT1 (queuine tRNA-ribosyltransferase catalytic subunit 1)
- RGS14 (regulator of G protein signaling 14)
- RNF112 (ring finger protein 112)
- SCRIB (scribble planar cell polarity protein)
- SEMA4C (semaphorin 4C)
- SEMA4F (ssemaphorin 4F)
- SH2D5 (SH2 domain containing 5)
- SHISA6 (shisa family member 6)
- SHISA7 (shisa family member 7)
- SLC8A3 (solute carrier family 8 member A3)
- SORCS2 (sortilin related VPS10 domain containing receptor 2)
- SORCS3 (sortilin related VPS10 domain containing receptor 3)
- SRGAP2 (SLIT-ROBO Rho GTPase activating protein 2)
- SYN1 (synapsin I)
- SYN2 (synapsin II)
- SYN3 (synapsin III)
- SYNGAP1 (synaptic Ras GTPase activating protein 1)
- SYT11 (synaptotagmin 11)
- TAX1BP3 (Tax1 binding protein 3)
- TMEM108 (transmembrane protein 108)
- UBE3B (ubiquitin protein ligase E3B)

Genes annotated directly: is active in, IEA (15):
RPL14 RPS27 DPYSL2 RPS3 EIF3A PLEKHA5 PAK6 RPS25 MIB1 DVL1 EGLN1 RPS13 TSC2 IQSEC2 CASP3

Genes annotated directly: is active in, IBA (12):
- CAMK2D (calcium/calmodulin dependent protein kinase II delta)
- MAPKAPK2 (MAPK activated protein kinase 2)
- MAPKAPK3 (MAPK activated protein kinase 3)
- CAMK1 (calcium/calmodulin dependent protein kinase I)
- NOS1 (nitric oxide synthase 1)
- EEF2K (eukaryotic elongation factor 2 kinase)
- MAPKAPK5 (MAPK activated protein kinase 5)
- ARHGAP33 (Rho GTPase activating protein 33)
- CAMK2B (calcium/calmodulin dependent protein kinase II beta)
- USP50 (ubiquitin specific peptidase 50)
- USP8 (ubiquitin specific peptidase 8)
- OPCML (opioid binding protein/cell adhesion molecule like)

Genes annotated directly: is active in, IBA | located in, IEA (29):
- ADD2 (adducin 2)
- ADGRB1 (adhesion G protein-coupled receptor B1)
- AKAP5 (A-kinase anchoring protein 5)
- ARHGAP44 (Rho GTPase activating protein 44)
- BCR (BCR activator of RhoGEF and GTPase)
- CAMK2A (calcium/calmodulin dependent protein kinase II alpha)
- CAMK2G (calcium/calmodulin dependent protein kinase II gamma)
- HOMER1 (homer scaffold protein 1)
- HOMER3 (homer scaffold protein 3)
- INPP4A (inositol polyphosphate-4-phosphatase type I A)
- INSYN1 (inhibitory synaptic factor 1)
- INSYN2A (inhibitory synaptic factor 2A)
- KALRN (kalirin RhoGEF kinase)
- LRRC7 (leucine rich repeat containing 7)
- NEURL1 (neuralized E3 ubiquitin protein ligase 1)
- PICK1 (protein interacting with PRKCA 1)
- PPP1R9B (protein phosphatase 1 regulatory subunit 9B)
- RTN1 (reticulon 1)
- RTN2 (reticulon 2)
- RTN3 (reticulon 3)
- RTN4 (reticulon 4)
- SAMD14 (sterile alpha motif domain containing 14)
- SHANK1 (SH3 and multiple ankyrin repeat domains 1)
- SHANK2 (SH3 and multiple ankyrin repeat domains 2)
- SHANK3 (SH3 and multiple ankyrin repeat domains 3)
- SHISA8 (shisa family member 8)
- SHISA9 (shisa family member 9)
- SIGMAR1 (sigma non-opioid intracellular receptor 1)
- SRCIN1 (SRC kinase signaling inhibitor 1)

Further genes annotated to more specific terms (62):
GRIA3, CRHR1, SYNDIG1, DCC, TANC1, GRIN3B, GRIN1, ATP2B2, CACNG4, LRFN1, LIN7A, GRIN2C, IGSF21, ADGRB3, GRIA1, GRID2IP, CTNNB1, SLITRK3, GRID1, CACNA1C, PLPPR4, DLG3, ELFN1, LRFN5, GRID2,
FGF22, CLSTN3, ABHD17A, NOTCH1, PTPRO, CACNG3, DLG2, CSMD2, PRR7, GRIK5, GRM5, ELFN2, NECTIN3, ADAM22, GRIN2D, LRFN4, GRIK3, RGS7BP, GPR158, GSG1L, LRRC4B, LOC483087, CACNG8, CACNG2, LIN7C,
LRRC4C, LINGO3, PTK2B, LIN7B, SLITRK1, CACNG7, ERBB4, LRFN2, CACNG5, DAGLA, SEMA4B, LRRC4

Identifier: GO:0014069
Synonyms: neuronal postsynaptic density; post synaptic density; post-synaptic density
Parent terms: is a postsynaptic specialization; part of asymmetric synapse
Child terms with annotated genes: postsynaptic density membrane (75); postsynaptic density, intracellular component (7)
